GO term: omega-amidase activity
Species: Homo sapiens
Database: Gene Ontology annotations
Description: Catalysis of the reaction: a monoamide of a dicarboxylic acid + H2O = a dicarboxylate + NH4+. Substrates include 2-oxosuccinamate and 2-oxoglutaramate, which get converted to oxaloacetate and 2-oxoglutarate, respectively.
Identifier: GO:0050152
Synonyms: w-amidase activity
Parent terms: is a hydrolase activity, acting on carbon-nitrogen (but not peptide) bonds, in linear amides
Child terms with annotated genes: 2-oxoglutaramate amidase activity (1)
Aspect: molecular function
Evidence codes: EXP inferred from experiment; IBA biological aspect of ancestor; IDA direct assay; IEA electronic annotation

Genes annotated directly (1):
- NIT2 (nitrilase family member 2): enables, EXP PMID:19595734; IDA (part of L-methionine salvage; has input 2-oxoglutaramate; part of L-methionine salvage; has output oxaloacetate(2-)) PMID:22674578; IEA; IBA
